# triple-A syndrome

Organism: Homo sapiens
Source: Rat Genome Database disease ontology annotations
Evidence codes: EXP inferred from experiment; IAGP association of genotype and phenotype

A syndrome characterized by achalasia, adrenal insufficiency and alacrima and has material basis in mutations in the AAAS gene that encodes ALADIN within the nuclear envelope and results in dysfunction of the autonomic nervous system.

Genes annotated directly (1):
- AAAS (aladin WD repeat nucleoporin): EXP from CTD PMID:17853339; IAGP from ClinVar; IAGP from OMIM; 10 more

Identifier: DOID:0050602
Synonyms: AAAS; AAAS-RELATED CONDITION; AAAS-RELATED DISORDERS; AAA syndrome; ACHALASIA-ADDISONIANISM-ALACRIMA (TRIPLE-A) SYNDROME; achalasia-addisonianism-alacrima syndrome
Parent terms: is a autosomal recessive disease; is a syndrome; is a Adrenal Insufficiency; is a achalasia
